Organism: Rattus norvegicus
Source: miEAA, GO Annotations indirect mature

microRNAs (2):
rno-miR-128-3p, rno-miR-146a-5p

microRNA set: growth hormone secretion (GO:0030252)
